GO term: protein-hormone receptor activity
Species: Mus musculus
Database: Gene Ontology annotations
Description: Combining with a protein hormone to initiate a change in cell activity.
Identifier: GO:0016500
Parent terms: is a signaling receptor activity
Child terms with annotated genes: follicle-stimulating hormone receptor activity (1); luteinizing hormone receptor activity (1); gonadotropin-releasing hormone receptor activity (2); thyroid-stimulating hormone receptor activity (1); insulin receptor activity (9); melanin-concentrating hormone receptor activity (1); choriogonadotropin hormone receptor activity (1); adipokinetic hormone receptor activity (4); anti-Mullerian hormone receptor activity (1)
Aspect: molecular function
Evidence codes: IDA direct assay; IEA electronic annotation; IMP mutant phenotype; ISO sequence orthology

Genes annotated directly (3):
- Rxfp2 (relaxin/insulin-like family peptide receptor 2): enables, IMP PMID:12217959
- Extl3 (exostosin-like glycosyltransferase 3): enables, IDA (part of positive regulation of keratinocyte proliferation; part of positive regulation of phosphatidylinositol 3-kinase/protein kinase B signal transduction) PMID:22727489; IDA (part of negative regulation of keratinocyte differentiation; part of positive regulation of phosphatidylinositol 3-kinase/protein kinase B signal transduction) PMID:22727489; IDA (part of positive regulation of phosphatidylinositol 3-kinase/protein kinase B signal transduction; part of negative regulation of inflammatory response to wounding; occurs in keratinocyte; occurs in plasma membrane) PMID:27830702; IDA (part of negative regulation of inflammatory response; part of negative regulation of cytokine production involved in inflammatory response) PMID:28811323; 4 more
- Lepr (leptin receptor): enables, ISO

Genes annotated directly: enables, IEA (7):
Fshr, Gnrhr, Tshr, Lgr5, Lgr4, Lhcgr, Lgr6

Further genes annotated to more specific terms (16):
Igf1r, Mup4, Adipor2, Mup2, Amhr2, Insr, Mup5, Adipor1, Mup3, Insrr, Mchr1, Mup11, Mup1, Cmklr2, Gpr173, Cmklr1
